Organism: Bos taurus
Source: Gene Ontology annotations
Aspect: molecular function
Further genes annotated only to more specific terms: 2158
Evidence codes: IEA electronic annotation

Genes annotated directly: enables, IEA (4):
BCKDK, JMJD4, OGA, PDIA4

GO term: catalytic activity, acting on a protein
Catalytic activity that acts to modify a protein.
Identifier: GO:0140096
Parent terms: is a catalytic activity
Child terms with annotated genes: peptidyl-prolyl cis-trans isomerase activity (44); protein disulfide isomerase activity (16); protein-glutamine gamma-glutamyltransferase activity (8); ADP-ribosylarginine-[protein] hydrolase activity (2); arginyl-tRNA--protein transferase activity (1); biotin--[biotin carboxyl-carrier protein] ligase activity (1); dihydrolipoyllysine-residue succinyltransferase activity (1); dolichyl-phosphate-mannose-protein mannosyltransferase activity (7); holocytochrome-c synthase activity (1); peptidylamidoglycolate lyase activity (1); polypeptide N-acetylgalactosaminyltransferase activity (18); protein kinase activity (531); protein-lysine 6-oxidase activity (5); phosphoprotein phosphatase activity (163); dihydrolipoyllysine-residue acetyltransferase activity (2); tubulin-tyrosine ligase activity (1); peptide-methionine (S)-S-oxide reductase activity (1); peptidase activity (591); protein methyltransferase activity (89); protein prenyltransferase activity (6); palmitoyl-(protein) hydrolase activity (14); procollagen-lysine 5-dioxygenase activity (3); protein-tyrosine sulfotransferase activity (2); microtubule severing ATPase activity (6); ubiquitin-like modifier activating enzyme activity (11); protein-disulfide reductase activity (33); glutaminyl-peptide cyclotransferase activity (2); peptidyl-lysine N6-myristoyltransferase activity (2); deoxyhypusine monooxygenase activity (1); protein-cysteine S-acyltransferase activity (28); protein-phosphatidylethanolamide deconjugating activity (4); ubiquitin-like protein transferase activity (422); protein xylosyltransferase activity (2); peptidyl-proline dioxygenase activity (12); protein lysine deacetylase activity (20); peptide-methionine (R)-S-oxide reductase activity (3); lipoyl(octanoyl) transferase activity (1); procollagen glucosyltransferase activity (1); peptidyl-cysteine S-nitrosylase activity (3); protein-malonyllysine demalonylase activity (1); peptidyl-histidine dioxygenase activity (3); [protein]-asparagine 3-dioxygenase activity (1); protein deglycase activity (1); protein adenylylhydrolase activity (1); peptide-O-fucosyltransferase activity (4); protein-glucosylgalactosylhydroxylysine glucosidase activity (1); procollagen galactosyltransferase activity (3); protein-glutamine glutaminase activity (1); protein methylesterase activity (1); microtubule plus end polymerase activity (1); peptidyl-aspartic acid 3-dioxygenase activity (2); protein-glycine ligase activity (2); protein-glutamic acid ligase activity (5); protein-N-terminal glutamine amidohydrolase activity (1); peptidyl-lysine 5-dioxygenase activity (1); protein O-acetylglucosaminyltransferase activity (3); protein-ribulosamine 3-kinase activity (2); protein-fructosamine 3-kinase activity (1); [protein]-3-O-(N-acetyl-D-glucosaminyl)-L-serine/L-threonine O-N-acetyl-alpha-D-glucosaminase activity (1); peptidyl-lysine 3-dioxygenase activity (1)
